GOMF_TASTE_RECEPTOR_ACTIVITY
Homo sapiens, MSigDB 2026.2.Hs, GO molecular function

taste receptor activity

Exact source: GO:0008527

Members (27):
FFAR4, PKD1L3, PKD2L1, TAS1R1, TAS1R2, TAS1R3, TAS2R1, TAS2R10, TAS2R13, TAS2R14, TAS2R16, TAS2R2, TAS2R20, TAS2R3, TAS2R30, TAS2R31, TAS2R38, TAS2R39, TAS2R4, TAS2R40, TAS2R43, TAS2R46, TAS2R5, TAS2R50, TAS2R7,
TAS2R8, TAS2R9
